Gene list: Bainbridge-Ropers syndrome ORPHA:352577
Species: Homo sapiens
Database: Enrichr library Orphanet Augmented 2021
Set type: genes associated with a disease
Resource: http://www.orphadata.org/

Genes (101):
- ADCYAP1R1 (ADCYAP receptor type I)
- ADGRA1 (adhesion G protein-coupled receptor A1)
- ADGRB3 (adhesion G protein-coupled receptor B3)
- ADGRL3 (adhesion G protein-coupled receptor L3)
- ANK2 (ankyrin 2)
- ASTN1 (astrotactin 1)
- ASXL3 (ASXL transcriptional regulator 3)
- ATRNL1 (attractin like 1)
- CACNA1B (calcium voltage-gated channel subunit alpha1 B)
- CADM2 (cell adhesion molecule 2)
- CADPS (calcium dependent secretion activator)
- CELF3 (CUGBP Elav-like family member 3)
- CLVS2 (clavesin 2)
- CNTFR (ciliary neurotrophic factor receptor)
- CNTN1 (contactin 1)
- CNTN4 (contactin 4)
- CSRNP3 (cysteine and serine rich nuclear protein 3)
- CTNND2 (catenin delta 2)
- CXXC4 (CXXC finger protein 4)
- ELAVL4 (ELAV like RNA binding protein 4)
- EPHA7 (EPH receptor A7)
- ERBB4 (erb-b2 receptor tyrosine kinase 4)
- ERC2 (ELKS/RAB6-interacting/CAST family member 2)
- FAM13C (family with sequence similarity 13 member C)
- FAT3 (FAT atypical cadherin 3)
- GAP43 (growth associated protein 43)
- GRIA2 (glutamate ionotropic receptor AMPA type subunit 2)
- GRIA4 (glutamate ionotropic receptor AMPA type subunit 4)
- GRM8 (glutamate metabotropic receptor 8)
- GUCY1A2 (guanylate cyclase 1 soluble subunit alpha 2)
- HMGCLL1 (3-hydroxy-3-methylglutaryl-CoA lyase like 1)
- KALRN (kalirin RhoGEF kinase)
- KCNB2 (potassium voltage-gated channel subfamily B member 2)
- KCNIP1 (potassium voltage-gated channel interacting protein 1)
- KCNT2 (potassium sodium-activated channel subfamily T member 2)
- KIF1A (kinesin family member 1A)
- LRCH2 (leucine rich repeats and calponin homology domain containing 2)
- LRFN5 (leucine rich repeat and fibronectin type III domain containing 5)
- LRP1B (LDL receptor related protein 1B)
- LRRC4C (leucine rich repeat containing 4C)
- LRRTM1 (leucine rich repeat transmembrane neuronal 1)
- LRRTM3 (leucine rich repeat transmembrane neuronal 3)
- LSAMP (limbic system associated membrane protein)
- MAGEL2 (MAGE family member L2)
- MAGI2 (membrane associated guanylate kinase, WW and PDZ domain containing 2)
- MAP2 (microtubule associated protein 2)
- MAP6 (microtubule associated protein 6)
- MAPK10 (mitogen-activated protein kinase 10)
- MAPK4 (mitogen-activated protein kinase 4)
- NCAN (neurocan)
- NEFM (neurofilament medium chain)
- NELL1 (neural EGFL like 1)
- NKAIN2 (sodium/potassium transporting ATPase interacting 2)
- NLGN1 (neuroligin 1)
- NOL4 (nucleolar protein 4)
- NOVA1 (NOVA alternative splicing regulator 1)
- NOVA2 (NOVA alternative splicing regulator 2)
- NPAS3 (neuronal PAS domain protein 3)
- NRXN1 (neurexin 1)
- NSG2 (neuronal vesicle trafficking associated 2)
- NTRK2 (neurotrophic receptor tyrosine kinase 2)
- OPCML (opioid binding protein/cell adhesion molecule like)
- PAK5 (p21 (RAC1) activated kinase 5)
- PCDH17 (protocadherin 17)
- PCDH19 (protocadherin 19)
- PDZRN4 (PDZ domain containing ring finger 4)
- PHYHIPL (phytanoyl-CoA 2-hydroxylase interacting protein like)
- PPFIA2 (PPFI scaffold protein A2)
- PREX2 (phosphatidylinositol-3,4,5-trisphosphate dependent Rac exchange factor 2)
- PROX1 (prospero homeobox 1)
- PTPN5 (protein tyrosine phosphatase non-receptor type 5)
- PTPRD (protein tyrosine phosphatase receptor type D)
- PTPRT (protein tyrosine phosphatase receptor type T)
- PURG (purine rich element binding protein G)
- RAB3C (RAB3C, member RAS oncogene family)
- RAPGEF4 (Rap guanine nucleotide exchange factor 4)
- RGS7BP (regulator of G protein signaling 7 binding protein)
- RIMBP2 (RIMS binding protein 2)
- ROBO2 (roundabout guidance receptor 2)
- RUNX1T1 (RUNX1 partner transcriptional co-repressor 1)
- SEMA5B (semaphorin 5B)
- SEMA6D (semaphorin 6D)
- SERTM1 (serine rich and transmembrane domain containing 1)
- SHISA6 (shisa family member 6)
- SLC35F1 (solute carrier family 35 member F1)
- SLC6A1 (solute carrier family 6 member 1)
- SNAP91 (synaptosome associated protein 91)
- ST8SIA3 (ST8 alpha-N-acetyl-neuraminide alpha-2,8-sialyltransferase 3)
- STMN2 (stathmin 2)
- SULT4A1 (sulfotransferase family 4A member 1)
- SYT9 (synaptotagmin 9)
- TCEAL7 (transcription elongation factor A like 7)
- THSD7A (thrombospondin type 1 domain containing 7A)
- TMEM179 (transmembrane protein 179)
- TMEM200C (transmembrane protein 200C)
- TMEM35A (transmembrane protein 35A)
- UNC5C (unc-5 netrin receptor C)
- UNC5D (unc-5 netrin receptor D)
- WNK3 (WNK lysine deficient protein kinase 3)
- ZNF423 (zinc finger protein 423)
- ZNF536 (zinc finger protein 536)
